Alsahan-Harris syndrome
Homo sapiens, Rat Genome Database disease ontology annotations

A ciliopathy characterized by severe brain defects, including holoprosencephaly and anencephaly, ocular defects including microphthalmia/anophthalmia and cyclopia that has material basis in homozygous or compound heterozygous mutation in the TBC1D32 gene on chromosome 6q22.

Identifier: DOID:0070787
Synonyms: ALHAS
Parent terms: is a autosomal recessive disease; is a ciliopathy
Evidence codes: IAGP association of genotype and phenotype

Genes annotated directly (1):
- TBC1D32 (TBC1 domain family member 32): IAGP from ClinVar; IAGP from OMIM
